Organism: Drosophila melanogaster
Source: FlyEnrichr library GO Biological Process 2018
Set type: genes annotated to a Gene Ontology biological process

Genes (52):
alpha-Man-IIa, alpha-Man-IIb, Baldspot, bond, CG16904, CG17821, CG18609, CG2201, CG30008, CG31141, CG31522, CG31523, CG33110, CG5326, CG6660, CG8534, CG9458, CG9459, cin, Cnx99A, Elo68alpha, Elo68beta, eloF, Elovl7, EMC3,
fdl, ghi, GlcAT-P, GlcAT-S, Hexo1, Kdsr, lace, mal, Mocs1, ninaA, ninaB, ninaD, PAPLA1, Pcyt1, pinta, pug, r, rdhB, roh, santa-maria, sit, SMSr, Uba4, Uro, Xport-A,
yellow-f, yellow-f2

Gene list: organonitrogen compound biosynthetic process (GO:1901566)
